# positive regulation of bicellular tight junction assembly (GO:1903348)

Organism: Homo sapiens
Source: miEAA, GO Annotations indirect mature

microRNAs (78):
- hsa-miR-1182
- hsa-miR-1185-5p
- hsa-miR-1197
- hsa-miR-1224-3p
- hsa-miR-1227-5p
- hsa-miR-1234-3p
- hsa-miR-124-3p
- hsa-miR-1255a
- hsa-miR-1255b-5p
- hsa-miR-125a-3p
- hsa-miR-128-1-5p
- hsa-miR-128-2-5p
- hsa-miR-128-3p
- hsa-miR-1286
- hsa-miR-141-3p
- hsa-miR-150-5p
- hsa-miR-16-5p
- hsa-miR-186-5p
- hsa-miR-193b-3p
- hsa-miR-200a-3p
- hsa-miR-211-3p
- hsa-miR-2392
- hsa-miR-26b-5p
- hsa-miR-302b-5p
- hsa-miR-302c-5p
- hsa-miR-302d-5p
- hsa-miR-3133
- hsa-miR-3187-3p
- hsa-miR-34a-5p
- hsa-miR-3605-5p
- hsa-miR-3622b-5p
- hsa-miR-3660
- hsa-miR-3663-5p
- hsa-miR-3675-5p
- hsa-miR-3679-5p
- hsa-miR-371a-5p
- hsa-miR-371b-5p
- hsa-miR-372-5p
- hsa-miR-373-5p
- hsa-miR-378a-5p
- hsa-miR-3934-5p
- hsa-miR-4253
- hsa-miR-4270
- hsa-miR-4435
- hsa-miR-4436a
- hsa-miR-4441
- hsa-miR-4509
- hsa-miR-4526
- hsa-miR-4701-5p
- hsa-miR-4712-3p
- hsa-miR-4744
- hsa-miR-486-3p
- hsa-miR-5000-3p
- hsa-miR-5187-5p
- hsa-miR-520d-3p
- hsa-miR-548s
- hsa-miR-588
- hsa-miR-605-3p
- hsa-miR-6131
- hsa-miR-616-5p
- hsa-miR-640
- hsa-miR-6721-5p
- hsa-miR-6754-5p
- hsa-miR-6757-5p
- hsa-miR-6762-5p
- hsa-miR-6778-3p
- hsa-miR-6790-3p
- hsa-miR-6821-3p
- hsa-miR-6843-3p
- hsa-miR-6845-5p
- hsa-miR-6848-3p
- hsa-miR-6862-5p
- hsa-miR-6877-5p
- hsa-miR-7107-5p
- hsa-miR-764
- hsa-miR-8063
- hsa-miR-888-3p
- hsa-miR-940
